# brachydactyly

Organism: Xenopus tropicalis
Source: Alliance of Genome Resources disease annotations
Evidence codes: IEA electronic annotation

A dysostosis characterized by short fingers and toes.

Associated genes (2):
- slc26a2 (solute carrier family 26 member 2): implicated via orthology, IEA based on SLC26A2 (Hsa)
- hoxd13 (homeobox D13): implicated via orthology, IEA based on HOXD13 (Hsa)

Further genes annotated to more specific terms (12):
- bmp2 (bone morphogenetic protein 2)
- bmpr1b (bone morphogenetic protein receptor type 1B)
- cdk7 (cyclin-dependent kinase 7)
- chsy1 (chondroitin sulfate synthase 1)
- gdf5 (growth differentiation factor 5)
- hdac6 (histone deacetylase 6)
- ihh (indian hedgehog)
- nog (noggin)
- pde3a (phosphodiesterase 3A)
- pthlh (parathyroid hormone-like hormone)
- ror2 (receptor tyrosine kinase like orphan receptor 2)
- runx2 (RUNX family transcription factor 2)

Identifier: DOID:0050581
Synonyms: brachydactylia; brachydactylias; brachydactylism
Parent terms: is a dysostosis; is a Congenital Limb Deformities
Child terms with annotated genes: acrocapitofemoral dysplasia (1); brachydactyly-syndactyly syndrome (1); fibular hypoplasia and complex brachydactyly (1); temtamy preaxial brachydactyly syndrome (1); multiple synostoses syndrome 1 (2); brachydactyly type A1 (3); brachydactyly type A2 (4); brachydactyly type A4 (1); brachydactyly type B1 (1); brachydactyly type C (1); brachydactyly type D (1); brachydactyly type B2 (1); hypertension and brachydactyly syndrome (1); metaphyseal dysplasia-maxillary hypoplasia-brachydactyly syndrome (1); chondrodysplasia with platyspondyly, distinctive brachydactyly, hydrocephaly, and microphthalmia (1); Brachydactyly, Type E (2)
